Astrocytes, Eye
Homo sapiens, ScType database

Tissue: Eye

Expressed markers (6):
GFAP PAX2 PRDX6 RLBP1 S100B SLC1A3
